Organism: Homo sapiens
Source: miEAA, miRWalk GO mature

microRNAs (64):
- hsa-miR-324-5p
- hsa-miR-101-3p
- hsa-miR-421
- hsa-miR-23b-3p
- hsa-miR-378a-3p
- hsa-miR-18a-5p
- hsa-miR-192-5p
- hsa-miR-505-3p
- hsa-miR-10b-5p
- hsa-miR-125b-5p
- hsa-miR-328-3p
- hsa-miR-101-5p
- hsa-miR-138-5p
- hsa-miR-25-3p
- hsa-miR-93-5p
- hsa-miR-1-3p
- hsa-miR-324-3p
- hsa-miR-744-5p
- hsa-miR-16-5p
- hsa-miR-27a-3p
- hsa-miR-183-5p
- hsa-miR-185-5p
- hsa-miR-100-5p
- hsa-let-7b-5p
- hsa-miR-96-5p
- hsa-miR-766-3p
- hsa-miR-331-3p
- hsa-miR-361-5p
- hsa-miR-24-3p
- hsa-miR-498-5p
- hsa-miR-124-3p
- hsa-miR-26b-5p
- hsa-let-7e-5p
- hsa-miR-590-3p
- hsa-miR-335-5p
- hsa-miR-320a-3p
- hsa-miR-34a-5p
- hsa-miR-374a-5p
- hsa-miR-19b-3p
- hsa-miR-302d-3p
- hsa-miR-320b
- hsa-miR-210-3p
- hsa-miR-346
- hsa-miR-103a-3p
- hsa-miR-99b-5p
- hsa-miR-503-5p
- hsa-miR-484
- hsa-miR-222-3p
- hsa-miR-92a-3p
- hsa-miR-181a-5p
- hsa-miR-885-5p
- hsa-miR-30c-5p
- hsa-miR-373-3p
- hsa-miR-376a-3p
- hsa-miR-375-3p
- hsa-miR-215-5p
- hsa-let-7d-5p
- hsa-miR-193b-3p
- hsa-miR-186-5p
- hsa-miR-15b-5p
- hsa-miR-424-5p
- hsa-miR-155-5p
- hsa-miR-30a-5p
- hsa-miR-3144-3p

microRNA set: GO0000781 chromosome telomeric region
